Organism: Xenopus tropicalis
Source: Alliance of Genome Resources disease annotations
Evidence codes: IEA electronic annotation

Associated genes (1):
- cltc (clathrin, heavy chain (Hc)): implicated via orthology, IEA based on CLTC (Hsa)

Disease: autosomal dominant intellectual developmental disorder 56
An autosomal dominant intellectual developmental disorder that is characterized by global developmental delay, intellectual disability and in most cases hypotonia, delayed walking, poor fine motor skills, and poor or absent speech that has material basis in heterozygous mutation in the CLTC gene on chromosome 17q23.
Identifier: DOID:0080226
Synonyms: autosomal dominant mental retardation 56; CLTC-RELATED CONDITION; INTELLECTUAL DISABILITY, AUTOSOMAL DOMINANT 56; MRD56
Parent terms: is a autosomal dominant intellectual developmental disorder
